lep
Homo sapiens, Harmonizome dataset GeneRIF Biological Term Annotations

leptin. This gene encodes a protein that is secreted by white adipocytes, and which plays a major role in the regulation of body weight. This protein, which acts through the leptin receptor, functions as part of a signaling pathway that can inhibit food intake and/or regulate energy expenditure to maintain constancy of the adipose mass. This protein also has several endocrine functions, and is involved in the regulation of immune and inflammatory responses, hematopoiesis, angiogenesis and wound healing. Mutations in this gene and/or its regulatory regions cause severe obesity, and morbid obesity with hypogonadism. This gene has also been linked to type 2 diabetes mellitus development. [provided by RefSeq, Jul 2008] (NCBI Entrez Gene Database, 3952)

Set type: biological term
Association: gene-biological term associations from literature-supported statements describing functions of genes
Measurement: association by literature curation

Genes (29):
ABCA1, ACE, ADIPOQ, ADRB3, ALOX15, BDKRB2, CAPNS1, CFTR, GNAS-AS1, HTR2C, IL10, IL6, KISS1R, LCE2B, LEP, LEPQTL1, LEPR, MC4R, MEG3, NPY1R, NPY2R, PON1, PPARG, PYY, RETN,
SH3PXD2A, TNF, UCP2, UCP3
